Organism: Sus scrofa
Source: Gene Ontology annotations
Aspect: cellular component
Evidence codes: IEA electronic annotation

Genes annotated directly (1):
- CLU (clusterin): located in, IEA

GO term: neurofibrillary tangle
Intracellular mass of paired, helically wound protein filaments (also called PHF) lying in the cytoplasm of neuronal cell bodies and neuritic cell processes. Neurofibrillary tangles contain an abnormally phosphorylated form of a microtubule-associated protein, tau. The shape of these inclusions may resemble a flame or a star.
Identifier: GO:0097418
Parent terms: is a inclusion body
